# GMP synthase (glutamine-hydrolyzing) activity

Organism: Xenopus laevis
Source: Gene Ontology annotations
Aspect: molecular function
Evidence codes: IEA electronic annotation

Catalysis of the reaction: ATP + XMP + L-glutamine + H2O = AMP + diphosphate + GMP + L-glutamate + 2H+.

Genes annotated directly (2):
- gmps.L (guanine monophosphate synthase L homeolog): enables, IEA
- gmps.S (guanine monophosphate synthase S homeolog): enables, IEA

Identifier: GO:0003922
Parent terms: is a carbon-nitrogen ligase activity, with glutamine as amido-N-donor
Child terms with annotated genes: GMP synthase activity (2)
